Organism: Homo sapiens
Source: Harmonizome dataset DisGeNET Gene-Disease Associations
Set type: disease
Association: gene-disease associations curated from genetic association studies
Measurement: genetic association by data aggregation from genome-wide association and other genetic association studies

Genes (20):
- CPT1A (carnitine palmitoyltransferase 1A)
- CTNNB1 (catenin beta 1)
- EPAS1 (endothelial PAS domain protein 1)
- FGF2 (fibroblast growth factor 2)
- FOXO3 (forkhead box O3)
- GSK3B (glycogen synthase kinase 3 beta)
- HIF1A (hypoxia inducible factor 1 subunit alpha)
- IL18 (interleukin 18)
- IL3RA (interleukin 3 receptor subunit alpha)
- JAM3 (junctional adhesion molecule 3)
- KITLG (KIT ligand)
- PPARA (peroxisome proliferator activated receptor alpha)
- PPARGC1A (PPARG coactivator 1 alpha)
- RHOT1 (ras homolog family member T1)
- RPS19 (ribosomal protein S19)
- SIRT3 (sirtuin 3)
- SMAD4 (SMAD family member 4)
- STC1 (stanniocalcin 1)
- TERT (telomerase reverse transcriptase)
- TP53 (tumor protein p53)

Gene set: Transient Erythroblastopenia Of Childhood
Link: https://www.disgenet.org/browser/0/1/0/C0238478
